# vocal

Organism: Homo sapiens
Source: Harmonizome dataset GeneRIF Biological Term Annotations
Set type: biological term
Association: gene-biological term associations from literature-supported statements describing functions of genes
Measurement: association by literature curation

Genes (33):
- VEGFA (vascular endothelial growth factor A)
- IL1B (interleukin 1 beta)
- HOTAIR (HOX transcript antisense RNA)
- MATR3 (matrin 3)
- MMP1 (matrix metallopeptidase 1)
- CCNE1 (cyclin E1)
- SEPTIN9 (septin 9)
- PTEN (phosphatase and tensin homolog)
- PTGS2 (prostaglandin-endoperoxide synthase 2)
- MDM2 (MDM2 proto-oncogene)
- RAD51 (RAD51 recombinase)
- MYOT (myotilin)
- MIR21 (microRNA 21)
- ITGB1 (integrin subunit beta 1)
- PGR (progesterone receptor)
- HGF (hepatocyte growth factor)
- SOD1 (superoxide dismutase 1)
- ETS1 (ETS proto-oncogene 1, transcription factor)
- AQP1 (aquaporin 1 (Colton blood group))
- NEFL (neurofilament light chain)
- FOXP2 (forkhead box P2)
- ELN (elastin)
- MMP2 (matrix metallopeptidase 2)
- MSH2 (mutS homolog 2)
- TGFB1 (transforming growth factor beta 1)
- PTK2 (protein tyrosine kinase 2)
- PRX (periaxin)
- MMP9 (matrix metallopeptidase 9)
- MPZ (myelin protein zero)
- ILK (integrin linked kinase)
- DOK7 (docking protein 7)
- TRPV4 (transient receptor potential cation channel subfamily V member 4)
- BIRC5 (baculoviral IAP repeat containing 5)
